Organism: Homo sapiens
Source: Harmonizome dataset GO Biological Process Annotations 2023
Set type: biological process
Association: gene-biological process associations from curated gene annotations
Measurement: association by literature curation

Genes (75):
- FTO (FTO alpha-ketoglutarate dependent dioxygenase)
- PUM1 (pumilio RNA binding family member 1)
- FASTKD4 (FASTK mitochondrial RNA regulator 4)
- EIF4ENIF1 (eukaryotic translation initiation factor 4E nuclear import factor 1)
- PUM2 (pumilio RNA binding family member 2)
- FASTKD3 (FASTK mitochondrial RNA regulator 3)
- PCBP4 (poly(rC) binding protein 4)
- PAIP1 (poly(A) binding protein interacting protein 1)
- PABPC1 (poly(A) binding protein cytoplasmic 1)
- FASTKD1 (FASTK mitochondrial RNA regulator 1)
- MEX3D (mex-3 RNA binding family member D)
- VIM (vimentin)
- CELF1 (CUGBP Elav-like family member 1)
- YTHDF1 (YTH N6-methyladenosine RNA binding protein F1)
- ZFP36L2 (ZFP36 like 2 zinc finger CCCH-type)
- KHSRP (KH-type splicing regulatory protein)
- PCID2 (PCI domain containing 2)
- THRAP3 (thyroid hormone receptor associated protein 3)
- MEIOC (meiosis specific with coiled-coil domain)
- ZFP36 (ZFP36 zinc finger CCCH-type)
- RIDA (reactive intermediate imine deaminase A)
- MAPKAPK2 (MAPK activated protein kinase 2)
- YTHDF2 (YTH N6-methyladenosine RNA binding protein F2)
- DHX36 (DEAH-box helicase 36)
- FXR2 (FMR1 autosomal homolog 2)
- SEPTIN14P20 (septin 14 pseudogene 20)
- VIP (vasoactive intestinal peptide)
- GDNF (glial cell derived neurotrophic factor)
- ZAR1 (zygote arrest 1)
- FASTKD2 (FASTK mitochondrial RNA regulator 2)
- PRKCA (protein kinase C alpha)
- NOCT (nocturnin)
- ELAVL1 (ELAV like RNA binding protein 1)
- METTL3 (methyltransferase 3, N6-adenosine-methyltransferase complex catalytic subunit)
- FXR1 (FMR1 autosomal homolog 1)
- ZFP36L1 (ZFP36 like 1 zinc finger CCCH-type)
- CARHSP1 (calcium regulated heat stable protein 1)
- AKT1 (AKT serine/threonine kinase 1)
- FASTKD5 (FASTK mitochondrial RNA regulator 5)
- NRDE2 (NRDE-2, necessary for RNA interference, domain containing)
- METTL14 (methyltransferase 14, N6-adenosine-methyltransferase non-catalytic subunit)
- FASTK (Fas activated serine/threonine kinase)
- PDE12 (phosphodiesterase 12)
- IGF2BP1 (insulin like growth factor 2 mRNA binding protein 1)
- ZC3H14 (zinc finger CCCH-type containing 14)
- DCP2 (decapping mRNA 2)
- GIGYF2 (GRB10 interacting GYF protein 2)
- E2F1 (E2F transcription factor 1)
- ROCK1 (Rho associated coiled-coil containing protein kinase 1)
- HNRNPU (heterogeneous nuclear ribonucleoprotein U)
- RBM38 (RNA binding motif protein 38)
- APEX1 (apurinic/apyrimidinic endodeoxyribonuclease 1)
- SLC11A1 (solute carrier family 11 member 1)
- METTL16 (methyltransferase 16, RNA N6-adenosine)
- FMR1 (fragile X messenger ribonucleoprotein 1)
- YBX1 (Y-box binding protein 1)
- CIRBP (cold inducible RNA binding protein)
- ROCK2 (Rho associated coiled-coil containing protein kinase 2)
- CSDC2 (cold shock domain containing C2)
- TENT5C (terminal nucleotidyltransferase 5C)
- IREB2 (iron responsive element binding protein 2)
- RC3H1 (ring finger and CCCH-type domains 1)
- LARP1 (La ribonucleoprotein 1, translational regulator)
- RBM24 (RNA binding motif protein 24)
- PRKCD (protein kinase C delta)
- NPM1 (nucleophosmin 1)
- AXIN2 (axin 2)
- TENT5B (terminal nucleotidyltransferase 5B)
- TAF15 (TATA-box binding protein associated factor 15)
- TENT5A (terminal nucleotidyltransferase 5A)
- YTHDF3 (YTH N6-methyladenosine RNA binding protein F3)
- SERBP1 (SERPINE1 mRNA binding protein 1)
- TENT5D (terminal nucleotidyltransferase 5D)
- DND1 (DND microRNA-mediated repression inhibitor 1)
- FUS (FUS DNA/RNA binding protein)

Set: regulation of mRNA stability
Any process that modulates the propensity of mRNA molecules to degradation. Includes processes that both stabilize and destabilize mRNAs. (Gene Ontology, GO_0043488)
Link: http://amigo.geneontology.org/amigo/term/GO_0043488
